ADTRP (Homo sapiens): relations recorded in MSigDB transcription factor motif sets

ADTRP has its expression controlled by DBP; FOXA1; FOXJ1; FOXO4.